POU5F1 (POU class 5 homeobox 1)
Homo sapiens, ChEA3 tissue library, lymphatic

Content: genes co-expressed with the factor in samples of this tissue

Co-expressed genes (300):
AKR7L, ITPKA, ARL14, ONECUT3, CLDN9, RP11-704M14.2, RP11-290P14.2, TCN1, DNAAF1, MTND4P20, MAFK, KCNJ16, CYP2AB1P, AC112229.1, DIP2C-AS1, SLC26A9, SLC6A3, IGFALS, CFAP144P1, ANKRD53, ANO8, MYRF, CYP2C9, SOX21, GARIN1A,
DRC8, NAT2, FOXQ1, VSIG1, RASD1, HHATL, UGT1A10, SPIRE2, CDH17, WFIKKN1, HSF4, FST, S100P, UCN, CDA, ACTMAP, INHA, CTD-2108O9.4, CREB3L1, INSL4, RP11-1223D19.6, EPS8L3, FTH1P19, CYP2C8, MUC5AC,
GRB14, TFF1, FBXL21P, CALML6, CATSPERB, GHRHR, TMEM184A, NOXA1, AC007881.4, EME2, IRX3, SLC25A18, KNDC1, TM4SF4, OPN3, LRRC26, AKR7A3, NPRL3, ANKRD22, RP11-5A19.5, SLC12A7, NPIPA7, CA9, BDKRB1, NOL3,
ANKRD24, RP11-400G3.5, GTPBP3, GPT2, GNPTG, PAM16, CAPN14, RP11-375N15.1, PRSS50, HSD17B3, RAB40C, RP11-70K10.2, PDGFA, CCNO, NKX2-8, ERLN, CA5A, LOC102724560, SLC7A2, RP13-644M16.3, NPY6RP, DECR2, PRLH, KRTCAP2, IDUA,
MUC5B, ANKS3, CITED4, MT1P1, LPIN3, HSD17B2, SNORC, PRR22, KYAT1, RP4-597N16.1, PIERCE1, AC018641.7, FCHO1, MATN4, ARSL, GRAMD4, CTD-3030D20.1, CCDC57, DPM3, ENOSF1, DHX34, ZC3H12A, AC013268.3, ATP5F1D, LAD1,
QTRT1, TRPV1, CRYBB2, ENKD1, SDCBP2, RP11-456N14.6, FOXJ1, SLC17A9, HSBP1L1, MTND3P9, OAT, NRBP2, SMUG1P1, AC018638.1, GARIN1B, KRT7, OLAH, ZP3, NME4, RP3-431P23.2, TNS4, NIT1, GPR35, MCRIP2, ANKRD13C-DT,
F10, VPS9D1, NDUFA7, RP1-196A12.1, MATCAP1, MOCOS, PLEKHH1, MTND4P19, AC145212.2, KCNH5, MOGAT1, PAK3, TSNAXIP1, SCX, MICALL2, SLC22A5, CTC-575D19.1, UNC5D, AC145212.1, FAM229A, SOHLH2, DACT2, ASPHD1, PILRB, ZDHHC11,
PCSK4, CACNA1H, TBC1D3K, NPAS2, RP13-347D8.1, ADSS1, ACSS3, RP11-278L15.6, COX5BP2, FASN, B3GNT3, PRELID2P1, FABP6, MZF1, PIGQ, TNFRSF12A, NAT9, ATP1B1, VXN, TACC2, YJU2B, RP11-758I14.3, BTBD16, GLI4, RP5-966M1.6,
TPPP, SHC2, AGR2, RP11-321C24.4, APC2, MUC13, ERFE, KIFC2, GCKR, AFMID, PAEP, CYP3A5, CYP21A1P, MROH6, KIFC3, TRAF2, CEBPB, COQ4, DRC4, TSPAN13, KAAG1, SPOUT1, PKD1L2, HHIPL2, RPS6KL1,
UBALD1, FAM156B, RNF151, SERHL2, ZNF703, GUCA2B, ELFN1, MT1X, ABCC3, RP11-618I10.3, RP11-435I10.3, MTCO3P5, FAM90A25P, GCH1, HPN, CASTOR3P, COQ6, MTMR9LP, ZACN, LCAT, BICRA, NANOGNBP3, PSMG3, C10orf90, TJP3,
HAL, METTL26, GET4, DEFB1, HAGHL, CYBA, PRKACA, CHST8, GS1-21A4.2, CFAP119, PLA2G4E, RP11-597M17.2, ATOH7, CDC20B, TAAR3P, TENT4A, RP11-390M11.1, DOK4, MRPL55, CRCP, CEACAM19, NME3, RP11-40F6.1, TMEM208, UGT1A8,
AC105339.1, RP11-820K3.3, OR10J6P, SLC16A14, CTB-96E2.2, CAPS, WDR90, TRMT61A, MTCO1P39, ANGPTL4, ZNF692, CRACR2B, OLA1P2, KCNK1, RARA, UNGP1, DCDC2, TMEM198B, HSD11B1L, FBXL8, GTF2IRD1, LIPM, NIPAL4, AGT, CDK10
